Curated Gene Ontology annotations of one organism
Evidence codes: EXP inferred from experiment; IDA direct assay

R-linalool synthase activity (molecular function, GO:0034008)
- TPS8 (Monoterpene synthase 8, chloroplastic): enables, IDA PMID:25056927

S-linalool synthase activity (molecular function, GO:0034007)
- TPS8: enables, IDA PMID:25056927

alpha-bisabolene synthase activity (molecular function, GO:0052681)
- TPS8: enables, EXP PMID:25056927

beta-sesquiphellandrene synthase activity (molecular function, GO:0102887)
- TPS8: enables, EXP PMID:25056927

gamma-terpinene synthase activity (molecular function, GO:0102903)
- TPS7 (Monoterpene synthase 7, chloroplastic): enables, IDA PMID:25056927

myrcene synthase activity (molecular function, GO:0050551)
- TPS7: enables, IDA PMID:25056927

pinene synthase activity (molecular function, GO:0050550)
- TPS7: enables, IDA PMID:25056927

sabinene synthase activity (molecular function, GO:0080015)
- TPS7: enables, IDA PMID:25056927

terpene synthase activity (molecular function, GO:0010333)
- TPS8: enables, IDA PMID:25056927
- TPS7: enables, IDA PMID:25056927

chloroplast (cellular component, GO:0009507)
- TPS8: located in, IDA PMID:25056927
- TPS7: located in, IDA PMID:25056927

green leaf volatile biosynthetic process (biological process, GO:0010597)
- TPS8: involved in, IDA PMID:25056927
- TPS7: involved in, IDA PMID:25056927

monoterpenoid biosynthetic process (biological process, GO:0016099)
- TPS8: involved in, IDA PMID:25056927
- TPS7: involved in, IDA PMID:25056927

sesquiterpene biosynthetic process (biological process, GO:0051762)
- TPS8: involved in, IDA PMID:25056927

Organism: Hedychium coronarium
